# Alveolitis

Organism: Homo sapiens
Source: Harmonizome dataset DisGeNET Gene-Disease Associations
Set type: disease
Association: gene-disease associations curated from genetic association studies
Measurement: genetic association by data aggregation from genome-wide association and other genetic association studies

Genes (60):
H3-4 MTOR H4C12 HPS1 THBS1 SIGLEC7 CCL3 CCL2 IL4 ICAM1 TRIM21 TNFRSF1B BLOC1S6 GPR162 HDAC4 HDAC2 H4C5 CEL H4C2 CUX1 CCL19 H4C11 HCLS1 TGFB1 ITGA1
IL2RB PSIP1 H4C13 ACE H4C3 SOD2 H4C9 PARP9 AGT CCL15 ACTB H4C4 KHSRP IL1B H4C8 H4C1 H4C16 H4C14 MIP TNF CCL5 SLC27A5 CXCL8 TFF1 TCF3
XCL1 H4C15 PLXNA2 ROS1 AP3B1 RO60 CCR5 IL2 CRP H4C6

Link: https://www.disgenet.org/browser/0/1/0/C0549493
